# C syndrome

Organism: Homo sapiens
Source: GenCC gene-disease validity submissions

Genes (1):
- CD96 (CD96 molecule): limited (autosomal recessive, Ambry Genetics); limited (autosomal dominant, ClinGen) PMID:17847009 PMID:24658051; limited (unknown, Labcorp Genetics (formerly Invitae)) PMID:17847009 PMID:27257017; limited (autosomal dominant, G2P) PMID:17847009

Identifier: MONDO:0008893
